GO term: melibiose:monoatomic cation symporter activity
Species: Escherichia coli K-12
Database: Gene Ontology annotations
Description: Enables the transfer of a solute or solutes from one side of a membrane to the other according to the reaction: melibiose(out) + monovalent cation(out) = melibiose(in) + monovalent cation(in).
Identifier: GO:0015487
Synonyms: melibiose:monovalent cation symporter activity
Parent terms: is a carbohydrate:monoatomic cation symporter activity; is a melibiose transmembrane transporter activity
Child terms with annotated genes: melibiose:sodium symporter activity (1)
Aspect: molecular function
Evidence codes: IDA direct assay

Genes annotated directly (1):
- melB (melibiose:H(+)/Na(+)/Li(+) symporter): enables, IDA PMID:2185831; IDA PMID:7703254
